# 6-METHOXY-HARMALAN

Organism: Homo sapiens
Source: DGIdb

Targets (6):
- BAZ2B (bromodomain adjacent to zinc finger domain 2B): DTC
- CYP1A2 (cytochrome P450 family 1 subfamily A member 2): DTC
- CYP2D6 (cytochrome P450 family 2 subfamily D member 6 (gene/pseudogene)): DTC
- EHMT2 (euchromatic histone lysine methyltransferase 2): DTC
- FEN1 (flap structure-specific endonuclease 1): DTC
- KDM4A (lysine demethylase 4A): DTC
